Organism: Homo sapiens
Source: Harmonizome dataset PFOCR Pathway Figure Associations 2024
Set type: pathway
Association: protein-pathway associations extracted from figures in published literature
Measurement: association by literature curation

Genes (8):
ATM, ATR, ATRIP, BMAL1, CLOCK, MYC, WEE1, XPA

Set: PMC2878924__F6
Two models for coupling the circadian clock to the cell cycle/checkpoint response (Pathway Figure Optical Character Recognition, )
Study: PMC2878924
Link: https://pfocr.wikipathways.org/figures/PMC2878924__F6.html
